Guide to Pharmacology Chemical Ligands of Receptors
Organism: Homo sapiens
Source: Harmonizome
Chemical ligand-receptor interactions curated by experts

MS4A1 (ofatumumab)
AVPR1A, AVPR1B, AVPR2 ([Phaa1 D-Tyr(Me)2 Arg6 Tyr-NH29]AVP)
MMP9 (2R 3R 4R 5S)-N 3 4 5-tetrahydroxy-1-[4-(phenoxy)phenyl]sulfonylpiperidine-2-carboxamide)
BDKRB1 ([Sar D-Phe8 des-Arg9]bradykinin)
HRH3, HRH4 ((R)-α-methylhistamine)
FDFT1 (4-{dimethyl[5-(4-phenylphenyl)pentyl]azaniumyl}butane-1-sulfonate)
AVPR1A, AVPR1B, AVPR2 (d[D-Pal2]AVP)
GNRHR ([des-Gly10 D-Ala6]GnRH N-ethylamide)
SLC19A1, SLC46A1 ([3H]folic acid)
P2RY14 (UDP N-acetyl-glucosamine)
BDKRB1 ([D-Lys1 des-Arg10]kallidin)
ESRRA (cyclohexylmethyl-(1-p-tolyl-1H-indol-3-ylmethyl)-amine)
PTGFR (13 14-dihydro-16-m-chlorophenoxy-w-tetranor-PGF)
OPRL1 ([(pF)Phe4]N/OFQ-(1-13)-NH2)
P2RX1, P2RX3 (TNP-ATP; A sprioketal resulting from the formal condensation of the 2'- and 3'- hydroxy groups of ATP with picric acid. (Chemical Entities of Biological Interest Ontology, CHEBI_50104))
GPER1 ([3H]17β-estradiol)
SCN2A (β-scorpion toxin Css IV)
PTAFR (10-OBn-7α-F-gingkolide B)
PTAFR (7α-F-ginkgolide B)
HMGCR ((3R 5S 6E)-7-[5-(4-fluorophenyl)-2-(propan-2-yl)-4-(pyridin-3-yl)-1H-imidazol-1-yl]-3 5-dihydroxyhept-6-enoate)
C5AR1 (N-methyl-Phe-Lys-Pro-D-Cha-Cha-D-Arg-CO2H)
MVK (dolichol phosphate)
SSTR4 (H-c[Cys-Phe-LAgl(NβMe benzoyl)-DTrp-Lys-Thr-Phe-Cys]-OH)
CTSE ((2S)-N-[(2S 3R)-1-cyclohexyl-4 4-difluoro-3-hydroxy-4-{[(2S)-2-methylbutyl]carbamoyl}butan-2-yl]-2-[(2S)-2-[(morpholine-4-sulfonyl)amino]-3-phenylpropanamido]pent-4-enamide)
ACE2 ((2S)-2-benzyl-3-{[(2S)-1-[(2S)-2-acetamido-4-methylpentanoyl]pyrrolidin-2-yl](hydroxy)phosphoryl}propanoic acid)
GNRHR (GnRH III)
PTGDR, PTGDR2 (15-deoxy-Δ12 14-PGJ2)
HMGCR ((3S 5R)-7-[(1S 2S 6R 8R)-2 6-dimethyl-8-{[(2S)-2-methylbutanoyl]oxy}-1 2 6 7 8 8a-hexahydronaphthalen-1-yl]-3 5-dihydroxyheptanoate)
CASR (1-arylmethylpyrrolidin-2-yl ethanol amine)
FDFT1 ({3-[4-butoxy-2-(prop-2-en-1-yl)phenoxy]propyl}(propan-2-yl)amine)
